# Aqueductal Stenosis

Organism: Homo sapiens
Source: Enrichr library GeDiPNet 2023
Set type: genes associated with a disease
Resource: http://gedipnet.bicnirrh.res.in/

Genes (27):
- L1CAM (L1 cell adhesion molecule)
- OSGEP (O-sialoglycoprotein endopeptidase)
- WDR4 (WDR4 tRNA N7-guanosine methyltransferase non-catalytic subunit)
- WDR73 (WD repeat domain 73)
- SIN3A (SIN3 transcription regulator family member A)
- SF3B4 (splicing factor 3b subunit 4)
- CRPPA (CDP-L-ribitol pyrophosphorylase A)
- MYH10 (myosin heavy chain 10)
- NF1 (neurofibromin 1)
- MTOR (mechanistic target of rapamycin kinase)
- NUP133 (nucleoporin 133)
- SEMA3E (semaphorin 3E)
- CCND2 (cyclin D2)
- HYDIN (HYDIN axonemal central pair apparatus protein)
- FANCB (FA complementation group B)
- TPRKB (TP53RK binding protein)
- SLC12A6 (solute carrier family 12 member 6)
- FGFR2 (fibroblast growth factor receptor 2)
- CHD7 (chromodomain helicase DNA binding protein 7)
- FGFR1 (fibroblast growth factor receptor 1)
- THAS (thoracoabdominal syndrome)
- IFT122 (intraflagellar transport 122)
- LAGE3 (L antigen family member 3)
- CCDC88C (coiled-coil and HOOK domain protein 88C)
- NUP107 (nucleoporin 107)
- TP53RK (TP53 regulating kinase)
- PPP2R1A (protein phosphatase 2 scaffold subunit Aalpha)
